# Migratory monocyte, Bone marrow

Organism: Mus musculus
Source: CellMarker 2.0
Tissue: Bone marrow
Condition: normal

Marker genes (1):
- Ptprc (protein tyrosine phosphatase receptor type C): experiment (PMID 30661248)

Papers: Lymphocyte Antigen 6 Complex, Locus C + Monocytes and Kupffer Cells Orchestrate Liver Immune Responses Against Hepatitis B Virus in Mice. Hepatology (Baltimore, Md.) 2019 (PMID 30661248)
